Brugada Syndrome
Homo sapiens, Harmonizome dataset HuGE Navigator Gene-Phenotype Associations

A heart conduction disease that is characterized by abnormal electrocardiogram (ECG) findings and an increased risk of sudden cardiac death. (Human Disease Ontology, DOID_0050451)

Set type: phenotype
Association: gene-phenotype associations by automated GWAS curation
Measurement: genetic association by text-mining

Genes (20):
- KCNE2 (potassium voltage-gated channel subfamily E regulatory subunit 2)
- CAV3 (caveolin 3)
- KCNJ8 (potassium inwardly rectifying channel subfamily J member 8)
- SCN3B (sodium voltage-gated channel beta subunit 3)
- RANGRF (RAN guanine nucleotide release factor)
- HEY2 (hes related family bHLH transcription factor with YRPW motif 2)
- SCN1B (sodium voltage-gated channel beta subunit 1)
- CACNB2 (calcium voltage-gated channel auxiliary subunit beta 2)
- SCN4B (sodium voltage-gated channel beta subunit 4)
- SCN2B (sodium voltage-gated channel beta subunit 2)
- KCND3 (potassium voltage-gated channel subfamily D member 3)
- KCNH2 (potassium voltage-gated channel subfamily H member 2)
- SCN5A (sodium voltage-gated channel alpha subunit 5)
- SLMAP (sarcolemma associated protein)
- KCNE1 (potassium voltage-gated channel subfamily E regulatory subunit 1)
- CACNA1C (calcium voltage-gated channel subunit alpha1 C)
- KCNQ1 (potassium voltage-gated channel subfamily Q member 1)
- CACNA2D1 (calcium voltage-gated channel auxiliary subunit alpha2delta 1)
- GPD1L (glycerol-3-phosphate dehydrogenase 1 like)
- SCN10A (sodium voltage-gated channel alpha subunit 10)
